Gene list: Androgen Receptor non-Genomic Signaling
Species: Homo sapiens
Database: Enrichr library Elsevier Pathway Collection
Set type: genes taking part in a curated pathway
Resource: http://www.transgene.ru/disease-pathways/

Genes (28):
MAPK1 RAF1 RPS6KB1 TCF4 FOXO1 MTOR TSC2 MAPK3 SHC1 RHEB AR LEF1 RPS6 CAV1 MAP2K2 TGFB1I1 EIF4E GRB2 GSK3B PIK3R1 MDM2 MAP2K1 NCOA4 CTNNB1 SOS1
EIF4EBP1 AKT1 SRC
